TG(22:0/20:5(5Z,8Z,11Z,14Z,17Z)/22:5(7Z,10Z,13Z,16Z,19Z))
Homo sapiens, Harmonizome dataset HMDB Metabolites of Enzymes

Link: http://www.hmdb.ca/metabolites/HMDB46928
Set type: metabolite
Association: protein-metabolite associations by manual literature curation
Measurement: association by literature curation

Genes (34):
MOGAT3 CPT1A LPL SLC27A1 CD36 APOE PNPLA4 APOA5 MGLL DGAT1 APOA1 PNLIPRP2 CPT2 APOC3 MOGAT1 APOB LIPA CETP CES1 LIPF LIPC PNLIPRP1 LIPG CEL CPT1B
APOA4 PNLIP P4HB PLB1 MTTP PNPLA3 LIPE DGAT2 MOGAT2
